inositol metabolic process
Sus scrofa, Gene Ontology annotations

The chemical reactions and pathways involving inositol, 1,2,3,4,5,6-cyclohexanehexol, a growth factor for animals and microorganisms.

Identifier: GO:0006020
Synonyms: inositol metabolism; vitamin Bh metabolic process; vitamin Bh metabolism
Parent terms: is a polyol metabolic process
Child terms with annotated genes: inositol biosynthetic process (3); inositol catabolic process (1)
Aspect: biological process
Evidence codes: IBA biological aspect of ancestor

Genes annotated directly (2):
- IMPA2 (inositol monophosphatase 2): involved in, IBA
- IMPA1 (inositol monophosphatase 1): involved in, IBA

Further genes annotated to more specific terms (2):
MIOX ISYNA1
